Organism: Homo sapiens
Source: Enrichr library Rare Diseases GeneRIF Gene Lists
Set type: genes associated with a disease
Resource: https://www.ncbi.nlm.nih.gov/gene/about-generif

Genes (48):
- GBA1 (glucosylceramidase beta 1)
- SCARB1 (scavenger receptor class B member 1)
- LDLR (low density lipoprotein receptor)
- PLTP (phospholipid transfer protein)
- FABP4 (fatty acid binding protein 4)
- STX12 (syntaxin 12)
- FLOT1 (flotillin 1)
- PPARGC1A (PPARG coactivator 1 alpha)
- ANGPTL3 (angiopoietin like 3)
- ABCA1 (ATP binding cassette subfamily A member 1)
- FABP1 (fatty acid binding protein 1)
- APOE (apolipoprotein E)
- SAR1B (secretion associated Ras related GTPase 1B)
- LCAT (lecithin-cholesterol acyltransferase)
- ABCA4 (ATP binding cassette subfamily A member 4)
- CD1A (CD1a molecule)
- APP (amyloid beta precursor protein)
- CDC42 (cell division cycle 42)
- CRP (C-reactive protein)
- SPG11 (SPG11 vesicle trafficking associated, spatacsin)
- ABCD1 (ATP binding cassette subfamily D member 1)
- SOAT1 (sterol O-acyltransferase 1)
- PANK2 (pantothenate kinase 2)
- MTTP (microsomal triglyceride transfer protein)
- SOAT2 (sterol O-acyltransferase 2)
- MCFD2 (multiple coagulation factor deficiency 2, ER cargo receptor complex subunit)
- FGG (fibrinogen gamma chain)
- ADIPOQ (adiponectin, C1Q and collagen domain containing)
- LMAN1 (lectin, mannose binding 1)
- SREBF1 (sterol regulatory element binding transcription factor 1)
- ABCG1 (ATP binding cassette subfamily G member 1)
- SAR1A (secretion associated Ras related GTPase 1A)
- ABCA7 (ATP binding cassette subfamily A member 7)
- LPA (lipoprotein(a))
- APOB (apolipoprotein B)
- LPL (lipoprotein lipase)
- VPS13A (vacuolar protein sorting 13 homolog A)
- PPARD (peroxisome proliferator activated receptor delta)
- CETP (cholesteryl ester transfer protein)
- LRAT (lecithin retinol acyltransferase)
- PLIN2 (perilipin 2)
- APOA1 (apolipoprotein A1)
- TERT (telomerase reverse transcriptase)
- PCSK9 (proprotein convertase subtilisin/kexin type 9)
- FABP2 (fatty acid binding protein 2)
- APOA5 (apolipoprotein A5)
- APOC3 (apolipoprotein C3)
- SEC23B (SEC23 homolog B, COPII component)

Set: Hypolipoproteinemia
